# extrinsic component of intraperoxisomal membrane

Organism: Candida dubliniensis CD36
Source: Gene Ontology annotations
Aspect: cellular component
Evidence codes: IEA electronic annotation

The component of the intraperoxisomal membrane consisting of gene products and protein complexes that are loosely bound to one of its surfaces, but not integrated into the hydrophobic region.

Genes annotated directly (1):
- CD36_71770 (uncharacterized protein): located in, IEA

Identifier: GO:0005780
Synonyms: extrinsic to intraperoxisomal membrane
Parent terms: is a extrinsic component of organelle membrane; part of peroxisomal membrane
